Increased IgM Level MP:0002494
Mus musculus, Enrichr library MGI Mammalian Phenotype Level 4 2024

Set type: genes associated with a phenotype
Resource: http://www.informatics.jax.org/

Genes (113):
- Abcb1b (ATP-binding cassette, sub-family B member 1B)
- Aicda (activation-induced cytidine deaminase)
- Apoe (apolipoprotein E)
- Ash1l (ASH1 like histone lysine methyltransferase)
- Atm (ataxia telangiectasia mutated)
- B2m (beta-2 microglobulin)
- Bach2 (BTB and CNC homology, basic leucine zipper transcription factor 2)
- Bcl10 (B cell leukemia/lymphoma 10)
- Bcl2l11 (BCL2 like 11)
- Bcl3 (B cell leukemia/lymphoma 3)
- Birc3 (baculoviral IAP repeat-containing 3)
- Btk (Bruton agammaglobulinemia tyrosine kinase)
- C9orf72 (C9orf72, member of C9orf72-SMCR8 complex)
- Ccdc171 (coiled-coil domain containing 171)
- Ccr6 (C-C motif chemokine receptor 6)
- Cd22 (CD22 antigen)
- Cd40 (CD40 antigen)
- Cd72 (CD72 antigen)
- Cd79b (CD79B antigen)
- Cd81 (CD81 antigen)
- Ciita (class II transactivator)
- Cxcr4 (C-X-C motif chemokine receptor 4)
- Cr2 (complement receptor 2)
- Dkk3 (dickkopf WNT signaling pathway inhibitor 3)
- Dlk1 (delta like non-canonical Notch ligand 1)
- Ebf1 (early B cell factor 1)
- Efhd2 (EF hand domain containing 2)
- Fasl (Fas ligand)
- Fas (Fas cell surface death receptor)
- Fcer2a (Fc receptor, IgE, low affinity II, alpha polypeptide)
- Fcgr2b (Fc receptor, IgG, low affinity IIb)
- Fgl2 (fibrinogen-like protein 2)
- Flt3l (FMS-like tyrosine kinase 3 ligand)
- Foxp3 (forkhead box P3)
- Fyn (Fyn proto-oncogene, Src family tyrosine kinase)
- Gabpb2 (GA repeat binding protein, beta 2)
- Gadd45a (growth arrest and DNA-damage-inducible 45 alpha)
- Ggta1 (glycoprotein galactosyltransferase alpha 1, 3)
- Gnai2 (G protein subunit alpha i2)
- HLA-DQB1
- Hrh1 (histamine receptor H1)
- Ifih1 (interferon induced with helicase C domain 1)
- Ifit2 (interferon-induced protein with tetratricopeptide repeats 2)
- IGHA1
- Ighm (immunoglobulin heavy constant mu)
- Il13 (interleukin 13)
- Il2rb (interleukin 2 receptor, beta chain)
- Il6st (interleukin 6 signal transducer)
- Inpp5d (inositol polyphosphate-5-phosphatase D)
- Itgb2 (integrin beta 2)
- Jak1 (Janus kinase 1)
- Lama2 (laminin, alpha 2)
- Lat (linker for activation of T cells)
- Lck (lck proto-oncogene, Src family tyrosine kinase)
- Lmbr1l (limb region 1 like)
- Lta (lymphotoxin A)
- Ltb (lymphotoxin B)
- Ly86 (lymphocyte antigen 86)
- Lyn (Lyn proto-oncogene, Src family tyrosine kinase)
- Man2a1 (mannosidase 2, alpha 1)
- Mavs (mitochondrial antiviral signaling protein)
- Metrnl (meteorin, glial cell differentiation regulator-like)
- Mir150 (microRNA 150)
- Mlh1 (mutL homolog 1)
- Nedd4 (neural precursor cell expressed, developmentally down-regulated 4)
- Nfatc1 (nuclear factor of activated T cells, cytoplasmic, calcineurin dependent 1)
- Nfe2l2 (nuclear factor, erythroid derived 2, like 2)
- Nfkb2 (nuclear factor of kappa light polypeptide gene enhancer in B cells 2, p49/p100)
- Nfkbie (nuclear factor of kappa light polypeptide gene enhancer in B cells inhibitor, epsilon)
- Nipal3 (NIPA-like domain containing 3)
- Npy1r (neuropeptide Y receptor Y1)
- Pdcd1 (programmed cell death 1)
- Pdcd1lg2 (programmed cell death 1 ligand 2)
- Pik3c2a (phosphatidylinositol-4-phosphate 3-kinase catalytic subunit type 2 alpha)
- Pkn1 (protein kinase N1)
- Plcl2 (phospholipase C-like 2)
- Pld4 (phospholipase D family member 4)
- Pnp (purine-nucleoside phosphorylase)
- Pou2af1 (POU domain, class 2, associating factor 1)
- Pparg (peroxisome proliferator activated receptor gamma)
- Prkcd (protein kinase C, delta)
- Prkdc (protein kinase, DNA activated, catalytic polypeptide)
- Ptgs2 (prostaglandin-endoperoxide synthase 2)
- Ptpn22 (protein tyrosine phosphatase, non-receptor type 22 (lymphoid))
- Ptpn6 (protein tyrosine phosphatase, non-receptor type 6)
- Rac2 (Rac family small GTPase 2)
- Rasgrp1 (RAS guanyl releasing protein 1)
- Rel (Rel proto-oncogene, NFKB subunit)
- Relb (Relb proto-oncogene, NFKB subunit)
- Rgs13 (regulator of G-protein signaling 13)
- Rnf128 (ring finger protein 128)
- Ro60 (Ro60, Y RNA binding protein)
- Samsn1 (SAM domain, SH3 domain and nuclear localization signals, 1)
- Sharpin (SHANK-associated RH domain interacting protein)
- Siglecg (sialic acid binding Ig-like lectin G)
- Spi1 (Spi-1 proto-oncogene)
- Spib (Spi-B transcription factor (Spi-1/PU.1 related))
- Sting1 (stimulator of interferon response cGAMP interactor 1)
- Stk4 (serine/threonine kinase 4)
- Syk (spleen tyrosine kinase)
- Tank (TRAF family member-associated Nf-kappa B activator)
- Tbx21 (T-box 21)
- Tcirg1 (T cell, immune regulator 1, ATPase, H+ transporting, lysosomal V0 protein A3)
- Tlr8 (toll-like receptor 8)
- Tnf (tumor necrosis factor)
- Tnfrsf21 (tumor necrosis factor receptor superfamily, member 21)
- Tnip1 (TNFAIP3 interacting protein 1)
- Ung (uracil DNA glycosylase)
- Vav1 (vav guanine nucleotide exchange factor 1)
- Vsir (V-set immunoregulatory receptor)
- Was (Wiskott-Aldrich syndrome)
- Zc3h12a (zinc finger CCCH type containing 12A)
- Zfp318 (zinc finger protein 318)
